Organism: Homo sapiens
Source: ChEA3 tissue library, circulatory
Content: genes co-expressed with the factor in samples of this tissue

Co-expressed genes (300):
ZNF584, FASTKD4, URB2, TFIP11, CH507-9B2.5, GRWD1, ETF1, HSPA14, AC006011.4, RPUSD2, PRMT1, EIF3B, NOC2L, KLHL18, RUVBL2, RRP9, DNAJA3, EXOSC4, IPPK, ABCF2, RMC1, TSR1, BRPF1, CHCHD4, CLPB,
DUS3L, THOP1, PPAN, ZNF622, IMP4, CLP1, PRPSAP2, POLR1E, TUBGCP2, RRP12, DHX38, CHD1L, DVL1, PHF5A, MYBBP1A, SLC25A33, CLPTM1L, WDR70, PSMB3, GCN1, POP4, CCT7, PES1, TUBB3, IPO4,
PHB1, CCT5, FBXW5, URGCP, INTS4, KLHL11, PDCD6, CYC1, CENPB, NUP93, PDF, SF3A3, NXT1, ZNF416, METTL13, PYCR3, GTF3A, WDR46, NPM3, CCT3, AIMP2, SLC7A5P1, RP11-331F4.4, CTDP1, DHX37,
RUVBL1, ACP4, PSMA7, UQCRC1, PHKA1, ATAD3A, RNF152P1, AXIN1, SDHB, TARS1, CHST10, USP5, UTP18, BOP1, DHX30, PPA1, KRT18P12, BRD9, APEH, MRPS26, PDCD11, DNAJC11, DHX16, EXOSC2, EIF3I,
TRMT61A, NOP56, MRM3, ANKRD27, RP11-55J15.2, CCNQ, EARS2, ANKS3, PRPF4, GCAT, SLC25A1P5, RRP1, ARMC6, PDXK, CIAO2B, DUSP12, UBL4A, MCM2, NUP88, RP11-613M10.8, HDHD5, BRMS1, AFG2B, CCT2, AEN,
TBCB, UCK2, MRPS5, MC1R, SMYD5, PWP1, URB1, NLE1, RXFP4, ATRIP, ATAD3B, TMEM147, EIF2B5, ATG101, ITPA, UBAC1, C12orf71, IDH3B, RRP7A, CAMSAP1, CNTF, H2BC20P, AL513412.1, NELFE, TNPO3,
PSMD9, DDX28, PSMD2, KCNK7, NDUFB9, PCGF1, DTD1, TYW2, HSPA9, FN3KRP, TSSC4, ANKRD61, ACTG1P3, ZNF324, PDXP, NARS2, PTGES2, C1QBP, RPS6KA4, YRDC, HUS1B, MTFP1, IMP3, DPH2, UQCRFS1,
MT1XP1, TRIO, PSMC3, NDUFA9, SF3B3, NOL10, MFSD12, UQCRH, MRGBP, GJB7, AIP, NME1, DDX31, DEF8, EIF3D, FLNA, KAT5, POLD2, LRWD1, RPS12P31, TRIM11, NTN3, GLUD1, ALG1, ARHGEF18,
UBE2S, GPR39, PSMD4, ATP6V0B, TIMM23, PUF60, SART3, MAP6D1, SNAP47, RAB5CP1, NSUN2, TP53TG5, ZKSCAN5, ZSCAN20, DIDO1, LRRC61, EIF6, RP11-12A20.4, POLR1B, RP11-797J4.1, LRP5L, UBASH3B, SURF4, KANSL2, TP53RK,
EIF4A1, ZNF473, PSPC1, VPS16, MRTO4, CSTF2, SPATA2L, KRT8P39, RAB5IF, ZNF256, RRP36, TAS1R3, CUL4A, PSMD8, UBC, EPHA10, DDN, ZBTB9, LRRC59, POLG, FBXO31, ZNF335, QRFP, HK1, ICMT,
EIF4A1P11, GALNT14, AHCY, RBM19, NSUN5, YARS2, DKC1, PQBP1, RP5-1073F15.1, RP11-381E24.4, KARS1, UTP14A, RP11-745A24.1, GRK6, SYNGR3, DDX41, ASL, UTP6, THAP11, UBE2FP1, DUSP9, RP11-598P20.3, SCO2, CLIP2, TRIM7,
ENO1, PHB1P6, CFAP45, GLE1, GSS, XPO5, TOMM40, RPN1, HACL1, MIS18A, ALYREF, MYO19, ZNF778, EIF4A3, ZNF324B, POLR2C, GCC1, ACTR8, STOML2, E4F1, DDX27, RTEL1, RPS5, WFIKKN1, RP11-337A23.5

Transcription factor: ZNF749 (zinc finger protein 749)
